TEAD2 (Homo sapiens): relations recorded in MSigDB transcription factor motif sets

TEAD2 has its expression controlled by FOXO4; GTF3A; LEF1; MAZ; MYOD1; NR3C1; PAX4; REPIN1; RREB1; SP1; SREBF1; TCF3; TFAP2A; TFAP2C.